Drugs and their targets in the Therapeutic Target Database (DSigDB)
Organism: Homo sapiens

CHEMBL1172905: inhibitor of KIF11
2-ethyl-9H-carbazole: inhibitor of KIF11
11H-Benzo[a]carbazole: inhibitor of KIF11
CHEMBL1173704: inhibitor of KIF11
CHEMBL242180: inhibitor of KIF11
CHEMBL1173167: inhibitor of KIF11
9H-Carbazole-3-carbaldehyde: inhibitor of KIF11
Ispinesib: inhibitor of KIF11; drug s of KIF11
CHEMBL244125: inhibitor of KIF11
2-TERT-BUTYL-9H-CARBAZOLE: inhibitor of KIF11
CHEMBL1170845: inhibitor of KIF11
CHEMBL1171078: inhibitor of KIF11
CHEMBL243885: inhibitor of KIF11
monastrol: inhibitor of KIF11
CHEMBL1173621: inhibitor of KIF11
10355-13-2: inhibitor of KIF11
CHEMBL1170659: inhibitor of KIF11
CHEMBL397249: inhibitor of KIF11
CHEMBL1172721: inhibitor of KIF11
57688-34-3: inhibitor of KIF11
CHEMBL243883: inhibitor of KIF11
ARRY-520: inhibitor of KIF11; drug s of KIF11
CHEMBL243640: inhibitor of KIF11
CHEMBL1169609: inhibitor of KIF11
CHEMBL1170460: inhibitor of KIF11
CHEMBL1173069: inhibitor of KIF11
CHEMBL1171980: inhibitor of KIF11
Methyl 9H-carbazole-2-carboxylate: inhibitor of KIF11
Litronesib: drug s of KIF11
CHEMBL1170621: inhibitor of KIF11
EMD-534085: inhibitor of KIF11
CHEMBL244126: inhibitor of KIF11
CHEMBL1170284: inhibitor of KIF11
CHEMBL244511: inhibitor of KIF11
CHEMBL389588: inhibitor of KIF11
CHEMBL244690: inhibitor of KIF11
CHEMBL242783: inhibitor of KIF11
CHEMBL394512: inhibitor of KIF11
1-tert-butyl-9H-carbazole: inhibitor of KIF11
CHEMBL244512: inhibitor of KIF11
